MP_DECREASED_CIRCULATING_INTERLEUKIN_6_LEVEL
Mus musculus, MSigDB 2026.2.Mm, Mammalian Phenotype Ontology

reduction in the amount in the blood of a cytokine that stimulates the growth and differentiation of B-cells and is also a growth factor for hybridomas and plasmacytomas, and is produced by many different cells including T-cells, monocytes and fibroblasts

Exact source: MP:0008597

Members (59):
- Tnfrsf1a (tumor necrosis factor receptor superfamily, member 1a)
- Bbs12 (Bardet-Biedl syndrome 12)
- Irak4 (interleukin-1 receptor-associated kinase 4)
- Zdhhc11 (zinc finger, DHHC domain containing 11)
- Sgms1 (sphingomyelin synthase 1)
- Nmi (N-myc (and STAT) interactor)
- Msmp (microseminoprotein, prostate associated)
- Selenov (selenoprotein V)
- Enpp2 (ectonucleotide pyrophosphatase/phosphodiesterase 2)
- Klhdc10 (kelch domain containing 10)
- Tollip (toll interacting protein)
- Tradd (TNFRSF1A-associated via death domain)
- Irak2 (interleukin-1 receptor-associated kinase 2)
- Pilrb1 (paired immunoglobin-like type 2 receptor beta 1)
- C3 (complement component 3)
- Zdhhc1 (zinc finger, DHHC domain containing 1)
- Nfkbib (nuclear factor of kappa light polypeptide gene enhancer in B cells inhibitor, beta)
- Txndc2 (thioredoxin domain containing 2 (spermatozoa))
- Peli1 (pellino 1)
- Tlr4 (toll-like receptor 4)
- Cd19 (CD19 antigen)
- Myd88 (myeloid differentiation primary response gene 88)
- Spp1 (secreted phosphoprotein 1)
- C3ar1 (complement component 3a receptor 1)
- Unc93b1 (unc-93 homolog B1, TLR signaling regulator)
- Il18 (interleukin 18)
- Zcchc3 (zinc finger, CCHC domain containing 3)
- AW112010 (expressed sequence AW112010)
- Serpine1 (serine (or cysteine) peptidase inhibitor, clade E, member 1)
- Retnlb (resistin like beta)
- Lrrc19 (leucine rich repeat containing 19)
- Siglec1 (sialic acid binding Ig-like lectin 1, sialoadhesin)
- Nmu (neuromedin U)
- Hectd3 (HECT domain E3 ubiquitin protein ligase 3)
- Sting1 (stimulator of interferon response cGAMP interactor 1)
- Ifi35 (interferon-induced protein 35)
- Il1r1 (interleukin 1 receptor, type I)
- Ifit2 (interferon-induced protein with tetratricopeptide repeats 2)
- Irf5 (interferon regulatory factor 5)
- Arid5a (AT-rich interaction domain 5A)
- Ptgs2os (prostaglandin-endoperoxide synthase 2, opposite strand)
- Cxcl5 (C-X-C motif chemokine ligand 5)
- Ifi204 (interferon activated gene 204)
- Tnf (tumor necrosis factor)
- Clic4 (chloride intracellular channel 4)
- Trim41 (tripartite motif-containing 41)
- Pglyrp2 (peptidoglycan recognition protein 2)
- C5ar1 (complement component 5a receptor 1)
- Usp20 (ubiquitin specific peptidase 20)
- Cd14 (CD14 antigen)
- Foxn1 (forkhead box N1)
- Ticam1 (TIR domain containing adaptor molecule 1)
- Slc15a4 (solute carrier family 15, member 4)
- Hspb8 (heat shock protein family B (small) member 8)
- Ctsc (cathepsin C)
- Mavs (mitochondrial antiviral signaling protein)
- Prkab1 (protein kinase, AMP-activated, beta 1 non-catalytic subunit)
- F3 (coagulation factor III, tissue factor)
- Ager (advanced glycosylation end product-specific receptor)
